Leishmania amazonensis: curated Gene Ontology annotations
Source: UniProt-GOA
Evidence codes: ISS sequence or structural similarity

endoplasmic reticulum membrane (cellular component, GO:0005789)
- NAGT (UDP-N-acetylglucosamine--dolichyl-phosphate N-acetylglucosaminephosphotransferase): located in, ISS

UDP-N-acetylglucosamine-dolichyl-phosphate N-acetylglucosaminephosphotransferase activity (molecular function, GO:0003975)
- NAGT: enables, ISS

quinone reductase (NADPH) activity (molecular function, GO:0003960)
- P42865 (Zeta-crystallin): enables, ISS
